# fatty acid amide hydrolase activity (GO:0017064)

Organism: Mus musculus
Source: miEAA, GO Annotations indirect mature

microRNAs (9):
mmu-miR-3067-5p, mmu-miR-3065-5p, mmu-miR-3102-3p, mmu-miR-1955-3p, mmu-miR-706, mmu-miR-183-5p, mmu-miR-758-3p, mmu-miR-129-5p, mmu-miR-703
